# MHC1 Causes Antigen Presentation Failure in Cancer Immune Escape

Organism: Homo sapiens
Source: Enrichr library Elsevier Pathway Collection
Set type: genes taking part in a curated pathway
Resource: http://www.transgene.ru/disease-pathways/

Genes (25):
- B2M (beta-2-microglobulin)
- CALR (calreticulin)
- CANX (calnexin)
- CD8A (CD8 subunit alpha)
- HLA-A (major histocompatibility complex, class I, A)
- HLA-B (major histocompatibility complex, class I, B)
- HLA-E (major histocompatibility complex, class I, E)
- HLA-G (major histocompatibility complex, class I, G)
- IFNG (interferon gamma)
- KIR2DL4 (killer cell immunoglobulin like receptor, two Ig domains and long cytoplasmic tail 4)
- KLRK1 (killer cell lectin like receptor K1)
- LILRB1 (leukocyte immunoglobulin like receptor B1)
- LILRB2 (leukocyte immunoglobulin like receptor B2)
- MICA (MHC class I polypeptide-related sequence A)
- MICB (MHC class I polypeptide-related sequence B)
- NLRC5 (NLR family CARD domain containing 5)
- PDIA3 (protein disulfide isomerase family A member 3)
- PSMB10 (proteasome 20S subunit beta 10)
- PSMB8 (proteasome 20S subunit beta 8)
- PSMB9 (proteasome 20S subunit beta 9)
- TAP1 (transporter 1, ATP binding cassette subfamily B member)
- TAP2 (transporter 2, ATP binding cassette subfamily B member)
- TAPBP (TAP binding protein)
- TGFB1 (transforming growth factor beta 1)
- TPP2 (tripeptidyl peptidase 2)
